Organism: Homo sapiens
Source: Harmonizome dataset DISEASES Text-mining Gene-Disease Association Evidence Scores 2025
Set type: disease
Association: gene-disease associations from automated text-mining of biomedical literature
Measurement: association by text-mining

Genes (119):
- MANBA (mannosidase beta)
- MAN2B1 (mannosidase alpha class 2B member 1)
- CTBS (chitobiase)
- MAN2B2 (mannosidase alpha class 2B member 2)
- NAGA (alpha-N-acetylgalactosaminidase)
- FUCA1 (alpha-L-fucosidase 1)
- DDI2 (DDI proteasomal shuttling factor 2)
- ATP1B4 (ATPase Na+/K+ transporting family member beta 4)
- SERAC1 (serine active site containing 1)
- NGLY1 (N-glycanase 1)
- MAN2A1 (mannosidase alpha class 2A member 1)
- HGSNAT (heparan-alpha-glucosaminide N-acetyltransferase)
- PEX1 (peroxisomal biogenesis factor 1)
- ACY1 (aminoacylase 1)
- ADSL (adenylosuccinate lyase)
- NAGLU (N-acetyl-alpha-glucosaminidase)
- SMPD1 (sphingomyelin phosphodiesterase 1)
- MAN2C1 (mannosidase alpha class 2C member 1)
- MAN2A2 (mannosidase alpha class 2A member 2)
- MANEA (mannosidase endo-alpha)
- KATNB1 (katanin regulatory subunit B1)
- PSAP (prosaposin)
- SNX14 (sorting nexin 14)
- CACNG3 (calcium voltage-gated channel auxiliary subunit gamma 3)
- CEP89 (centrosomal protein 89)
- DSCAML1 (DS cell adhesion molecule like 1)
- HCCS (holocytochrome c synthase)
- GLA (galactosidase alpha)
- GLRA1 (glycine receptor alpha 1)
- LENG1 (leukocyte receptor cluster member 1)
- MOGS (mannosyl-oligosaccharide glucosidase)
- NPAP1 (nuclear pore associated protein 1)
- PDZD7 (PDZ domain containing 7)
- SLC52A3 (solute carrier family 52 member 3)
- BCS1L (BCS1 ubiquinol-cytochrome c reductase complex chaperone)
- UQCC2 (ubiquinol-cytochrome c reductase complex assembly factor 2)
- GALC (galactosylceramidase)
- FARS2 (phenylalanyl-tRNA synthetase 2, mitochondrial)
- CTSA (cathepsin A)
- APRT (adenine phosphoribosyltransferase)
- DLG3 (discs large MAGUK scaffold protein 3)
- NPC2 (NPC intracellular cholesterol transporter 2)
- VARS2 (valyl-tRNA synthetase 2, mitochondrial)
- GAMT (guanidinoacetate N-methyltransferase)
- CNP (2',3'-cyclic nucleotide 3' phosphodiesterase)
- CLN8 (CLN8 transmembrane ER and ERGIC protein)
- SLC29A3 (solute carrier family 29 member 3)
- CCS (copper chaperone for superoxide dismutase)
- COG6 (component of oligomeric golgi complex 6)
- RPIA (ribose 5-phosphate isomerase A)
- HIVEP2 (HIVEP zinc finger 2)
- SGSH (N-sulfoglucosamine sulfohydrolase)
- CLN5 (CLN5 lysosomal BMP synthase)
- MAN1B1 (mannosidase alpha class 1B member 1)
- PNPLA6 (patatin like domain 6, lysophospholipase)
- MAG (myelin associated glycoprotein)
- SLC17A5 (solute carrier family 17 member 5)
- COX6A1 (cytochrome c oxidase subunit 6A1)
- GLB1 (galactosidase beta 1)
- FDXR (ferredoxin reductase)
- ATP6V1B2 (ATPase H+ transporting V1 subunit B2)
- NPC1 (NPC intracellular cholesterol transporter 1)
- WDR45 (WD repeat domain 45)
- RMND5B (required for meiotic nuclear division 5 homolog B)
- CERS3 (ceramide synthase 3)
- DARS2 (aspartyl-tRNA synthetase 2, mitochondrial)
- IDUA (alpha-L-iduronidase)
- MYL7 (myosin light chain 7)
- CLN3 (CLN3 lysosomal/endosomal transmembrane protein, battenin)
- NPB (neuropeptide B)
- COQ6 (coenzyme Q6, monooxygenase)
- PNPO (pyridoxamine 5'-phosphate oxidase)
- MARS2 (methionyl-tRNA synthetase 2, mitochondrial)
- ATP6V0A4 (ATPase H+ transporting V0 subunit a4)
- MPP3 (MAGUK p55 scaffold protein 3)
- RNASET2 (ribonuclease T2)
- VARS1 (valyl-tRNA synthetase 1)
- QDPR (quinoid dihydropteridine reductase)
- TMEM255A (transmembrane protein 255A)
- OPA3 (outer mitochondrial membrane lipid metabolism regulator OPA3)
- PI4K2A (phosphatidylinositol 4-kinase type 2 alpha)
- CERS4 (ceramide synthase 4)
- PLB1 (phospholipase B1)
- PPT1 (palmitoyl-protein thioesterase 1)
- DTWD2 (DTW motif tRNA-uridine aminocarboxypropyltransferase 2)
- ATP6V1B1 (ATPase H+ transporting V1 subunit B1)
- ANKRD29 (ankyrin repeat domain 29)
- NAXE (NAD(P)HX epimerase)
- MKRN3 (makorin ring finger protein 3)
- AP1S1 (adaptor related protein complex 1 subunit sigma 1)
- KANSL1 (KAT8 regulatory NSL complex subunit 1)
- LOXHD1 (lipoxygenase homology PLAT domains 1)
- CLN6 (CLN6 transmembrane ER protein)
- PCCA (propionyl-CoA carboxylase subunit alpha)
- EARS2 (glutamyl-tRNA synthetase 2, mitochondrial)
- PLEKHG4 (pleckstrin homology and RhoGEF domain containing G4)
- CACNA1S (calcium voltage-gated channel subunit alpha1 S)
- PRPS1 (phosphoribosyl pyrophosphate synthetase 1)
- PKIG (cAMP-dependent protein kinase inhibitor gamma)
- ELOVL4 (ELOVL fatty acid elongase 4)
- MCOLN1 (mucolipin TRP cation channel 1)
- SLC19A2 (solute carrier family 19 member 2)
- GALNS (galactosamine (N-acetyl)-6-sulfatase)
- ASNS (asparagine synthetase (glutamine-hydrolyzing))
- MBP (myelin basic protein)
- FMO3 (flavin containing dimethylaniline monoxygenase 3)
- CLRN1 (clarin 1)
- SNAP29 (synaptosome associated protein 29)
- CHRNE (cholinergic receptor nicotinic epsilon subunit)
- SLC6A8 (solute carrier family 6 member 8)
- SRRM3 (serine/arginine repetitive matrix 3)
- GATM (glycine amidinotransferase)
- PLA2G6 (phospholipase A2 group VI)
- CNTNAP1 (contactin associated protein 1)
- DNAJC5 (DnaJ heat shock protein family (Hsp40) member C5)
- CERS2 (ceramide synthase 2)
- HCFC1 (host cell factor C1)
- MAN1A1 (mannosidase alpha class 1A member 1)
- ARSA (arylsulfatase A)

Set: beta-mannosidosis
A lysosomal storage disease that has_material_basis_in deficiency of the beta-A-manosidase enzyme resulting in the disruption of N-linked glycoprotein oligosaccharide catabolism. (Human Disease Ontology, DOID_3633)
